Organism: Xenopus laevis
Source: Alliance of Genome Resources disease annotations
Evidence codes: IEA electronic annotation

Associated genes (1):
- ercc2.L (excision repair cross-complementation group 2 L homeolog): implicated via orthology, IEA based on ERCC2 (Hsa)

Disease: cerebrooculofacioskeletal syndrome 2
A cerebrooculofacioskeletal syndrome that has material basis in compound heterozygous mutation in the DNA repair gene XPD (ERCC2) on chromosome 19q13.
Identifier: DOID:0080912
Synonyms: COFS2
Parent terms: is a cerebrooculofacioskeletal syndrome; is a arthrogryposis multiplex congenita; is a intellectual disability; is a cataract; is a Craniofacial Abnormalities
